TRIR (Homo sapiens): relations recorded in curated interaction databases

TRIR interacts with AAR2 (BioGRID) [PMID 28515276]; AIMP1 (BioGRID) [PMID 26344197]; APP (BioGRID) [PMID 21832049]; BRD4 (BioGRID) [PMID 32416067]; CBX3 (BioGRID) [PMID 34079125]; CD81 (IntAct) [PMID 32900848]; EFTUD2 (BioGRID) [PMID 28515276]; EMB (BioGRID) [PMID 35271311]; EMC2 (IntAct/BioGRID) [PMID 26496610]; ERBB3 (IntAct/BioGRID) [PMID 31980649]; EZH2 (BioGRID) [PMID 27634302]; GPATCH11 (BioGRID) [PMID 35271311]; H3-3A (BioGRID) [PMID 36089195]; H3-3B (BioGRID) [PMID 36089195]; H3C1 (BioGRID) [PMID 36089195]; H3C10 (BioGRID) [PMID 36089195]; H3C11 (BioGRID) [PMID 36089195]; H3C12 (BioGRID) [PMID 36089195]; H3C2 (BioGRID) [PMID 36089195]; H3C3 (BioGRID) [PMID 36089195]; H3C4 (BioGRID) [PMID 36089195]; H3C6 (BioGRID) [PMID 36089195]; H3C7 (BioGRID) [PMID 36089195]; H3C8 (BioGRID) [PMID 36089195]; HSPA9 (BioGRID) [PMID 35831314].
TRIR interacts with JUN (IntAct) [PMID 25609649]; MMGT1 (IntAct/BioGRID) [PMID 26496610]; MYC (BioGRID) [PMID 35013218]; MYCN (BioGRID) [PMID 35013218]; MYO1C (IntAct/BioGRID) [PMID 26496610]; NAA40 (BioGRID) [PMID 33916271]; NSD2 (BioGRID) [PMID 31248990]; OTUB1 (IntAct/BioGRID) [PMID 26752685]; PAK4 (IntAct) [PMID 29100370]; PCIF1 (IntAct/BioGRID) [PMID 26496610]; PRKD1 (IntAct/BioGRID) [PMID 31980649]; RAF1 (BioGRID) [PMID 36244648]; RBM17 (BioGRID) [PMID 35271311]; RICTOR (BioGRID) [PMID 35973513]; RIGI (BioGRID) [PMID 32513696]; RPL36 (BioGRID) [PMID 22939629]; SF3A2 (IntAct/BioGRID) [PMID 17332742]; SF3B1 (BioGRID) [PMID 35271311]; SLC33A1 (IntAct/BioGRID) [PMID 26496610]; SNRPA (IntAct/BioGRID/HPRD) [PMID 16189514, 22365833, 32296183]; STAU1 (BioGRID) [PMID 36232890]; TAF15 (BioGRID) [PMID 35271311]; TIPARP (BioGRID) [PMID 35439318]; TNIP1 (BioGRID) [PMID 36898370]; TRIM67 (BioGRID) [PMID 36215168].
TRIR interacts with U2SURP (BioGRID) [PMID 35271311]; UBE2O (BioGRID) [PMID 36273042]; XRCC6 (BioGRID) [PMID 30585729]; ZBTB1 (BioGRID) [PMID 24657165]; ZRANB1 (BioGRID) [PMID 35944360].
TRIR is in a complex with ACIN1 (CORUM) [PMID 12226669]; ALYREF (CORUM) [PMID 12226669]; AQR (CORUM) [PMID 12226669]; BCAS2 (CORUM) [PMID 12226669]; BUD13 (CORUM) [PMID 12226669]; BUD31 (CORUM) [PMID 12226669]; CACTIN (CORUM) [PMID 12226669]; CD2BP2 (CORUM) [PMID 12226669]; CDC40 (CORUM) [PMID 12226669]; CDC5L (CORUM) [PMID 12226669]; CDK12 (CORUM) [PMID 12226669]; CFAP20 (CORUM) [PMID 12226669]; CIRBP (CORUM) [PMID 12226669]; CPSF6 (CORUM) [PMID 12226669]; CRNKL1 (CORUM) [PMID 12226669]; CTNNBL1 (CORUM) [PMID 12226669]; CWC15 (CORUM) [PMID 12226669]; CWC22 (CORUM) [PMID 12226669]; DDX17 (CORUM) [PMID 12226669]; DDX23 (CORUM) [PMID 12226669]; DDX39B (CORUM) [PMID 12226669]; DDX3X (CORUM) [PMID 12226669]; DDX41 (CORUM) [PMID 12226669]; DDX46 (CORUM) [PMID 12226669]; DDX5 (CORUM) [PMID 12226669].
TRIR is in a complex with DHX15 (CORUM) [PMID 12226669]; DHX16 (CORUM) [PMID 12226669]; DHX38 (CORUM) [PMID 12226669]; DHX8 (CORUM) [PMID 12226669]; DHX9 (CORUM) [PMID 12226669]; DNAJC8 (CORUM) [PMID 12226669]; EFTUD2 (CORUM) [PMID 12226669]; EIF4A3 (CORUM) [PMID 12226669]; ESS2 (CORUM) [PMID 12226669]; HTATSF1 (CORUM) [PMID 12226669]; IGF2BP3 (CORUM) [PMID 12226669]; IK (CORUM) [PMID 12226669]; ISY1 (CORUM) [PMID 12226669]; LSM2 (CORUM) [PMID 12226669]; LSM3 (CORUM) [PMID 12226669]; LSM4 (CORUM) [PMID 12226669]; LSM6 (CORUM) [PMID 12226669]; LSM7 (CORUM) [PMID 12226669]; LUC7L3 (CORUM) [PMID 12226669]; MAGOH (CORUM) [PMID 12226669]; MFAP1 (CORUM) [PMID 12226669]; MOV10 (CORUM) [PMID 12226669]; MTREX (CORUM) [PMID 12226669]; NCBP1 (CORUM) [PMID 12226669]; NCBP2 (CORUM) [PMID 12226669].
TRIR is in a complex with NUDT21 (CORUM) [PMID 12226669]; PABPC1 (CORUM) [PMID 12226669]; PAXBP1 (CORUM) [PMID 12226669]; PLRG1 (CORUM) [PMID 12226669]; PPIE (CORUM) [PMID 12226669]; PPIH (CORUM) [PMID 12226669]; PPIL1 (CORUM) [PMID 12226669]; PPIL2 (CORUM) [PMID 12226669]; PPIL3 (CORUM) [PMID 12226669]; PPM1G (CORUM) [PMID 12226669]; PPWD1 (CORUM) [PMID 12226669]; PRP4K (CORUM) [PMID 12226669]; PRPF18 (CORUM) [PMID 12226669]; PRPF19 (CORUM) [PMID 12226669]; PRPF3 (CORUM) [PMID 12226669]; PRPF31 (CORUM) [PMID 12226669]; PRPF4 (CORUM) [PMID 12226669]; PRPF40A (CORUM) [PMID 12226669]; PRPF6 (CORUM) [PMID 12226669]; PRPF8 (CORUM) [PMID 12226669]; PUF60 (CORUM) [PMID 12226669]; RBM15 (CORUM) [PMID 12226669]; RBM17 (CORUM) [PMID 12226669]; RBM22 (CORUM) [PMID 12226669]; RBM25 (CORUM) [PMID 12226669].
TRIR is in a complex with RBM39 (CORUM) [PMID 12226669]; RBM8A (CORUM) [PMID 12226669]; RNPS1 (CORUM) [PMID 12226669]; SART1 (CORUM) [PMID 12226669]; SF1 (CORUM) [PMID 12226669]; SF3A1 (CORUM) [PMID 12226669]; SF3A2 (CORUM) [PMID 12226669]; SF3A3 (CORUM) [PMID 12226669]; SF3B1 (CORUM) [PMID 12226669]; SF3B2 (CORUM) [PMID 12226669]; SF3B3 (CORUM) [PMID 12226669]; SF3B4 (CORUM) [PMID 12226669]; SF3B6 (CORUM) [PMID 12226669]; SLU7 (CORUM) [PMID 12226669]; SMNDC1 (CORUM) [PMID 12226669]; SMU1 (CORUM) [PMID 12226669]; SNRNP200 (CORUM) [PMID 12226669]; SNRNP27 (CORUM) [PMID 12226669]; SNRNP40 (CORUM) [PMID 12226669]; SNRNP70 (CORUM) [PMID 12226669]; SNRPA (CORUM) [PMID 12226669]; SNRPA1 (CORUM) [PMID 12226669]; SNRPB (CORUM) [PMID 12226669]; SNRPB2 (CORUM) [PMID 12226669]; SNRPC (CORUM) [PMID 12226669].
TRIR is in a complex with SNRPD1 (CORUM) [PMID 12226669]; SNRPD2 (CORUM) [PMID 12226669]; SNRPD3 (CORUM) [PMID 12226669]; SNRPE (CORUM) [PMID 12226669]; SNRPF (CORUM) [PMID 12226669]; SNRPG (CORUM) [PMID 12226669]; SNU13 (CORUM) [PMID 12226669]; SNW1 (CORUM) [PMID 12226669]; SPEN (CORUM) [PMID 12226669]; SRRM1 (CORUM) [PMID 12226669]; SRRM2 (CORUM) [PMID 12226669]; SRRT (CORUM) [PMID 12226669]; SRSF1 (CORUM) [PMID 12226669]; SRSF11 (CORUM) [PMID 12226669]; SRSF2 (CORUM) [PMID 12226669]; SRSF3 (CORUM) [PMID 12226669]; SRSF4 (CORUM) [PMID 12226669]; SRSF5 (CORUM) [PMID 12226669]; SRSF6 (CORUM) [PMID 12226669]; SRSF7 (CORUM) [PMID 12226669]; SRSF9 (CORUM) [PMID 12226669]; SYF2 (CORUM) [PMID 12226669]; TCERG1 (CORUM) [PMID 12226669]; TFIP11 (CORUM) [PMID 12226669]; THOC1 (CORUM) [PMID 12226669].
TRIR is in a complex with THOC2 (CORUM) [PMID 12226669]; THOC3 (CORUM) [PMID 12226669]; THOC5 (CORUM) [PMID 12226669]; THOC6 (CORUM) [PMID 12226669]; THOC7 (CORUM) [PMID 12226669]; TRA2B (CORUM) [PMID 12226669]; TXNL4A (CORUM) [PMID 12226669]; U2AF1 (CORUM) [PMID 12226669]; U2AF2 (CORUM) [PMID 12226669]; U2SURP (CORUM) [PMID 12226669]; USP39 (CORUM) [PMID 12226669]; VIRMA (CORUM) [PMID 12226669]; WBP11 (CORUM) [PMID 12226669]; WTAP (CORUM) [PMID 12226669]; XAB2 (CORUM) [PMID 12226669]; ZNF207 (CORUM) [PMID 12226669].